Organism: Homo sapiens
Source: miEAA, miRPathDB GO Biological process mature

microRNAs (1):
hsa-miR-22-3p

microRNA set: peroxisomal membrane transport
